# Polyposis, Gastric

Organism: Homo sapiens
Source: Harmonizome dataset DisGeNET Gene-Disease Associations
Set type: disease
Association: gene-disease associations curated from genetic association studies
Measurement: genetic association by data aggregation from genome-wide association and other genetic association studies

Genes (12):
APC, BMPR1A, ELK3, ENG, EPHB1, GNAS, HPGD, MSH3, SLC6A2, SMAD4, SOD1, TREX1

Link: https://www.disgenet.org/browser/0/1/0/C0236048
